Factor: DCP1A (decapping mRNA 1A)
Organism: Homo sapiens
Source: GTRD 20.06 (part 4 of 4)
Method: at least one ChIP-seq meta-cluster of the factor in the promoter, -1000 to +100 bp from the transcription start site

Bound genes, continued:
TVP23C, GLMP, AC004771.3, IER5L, CMC1, RNF214, LRRC40, RPL23, TNFSF9, ENSG00000267059, KDELR1, ZNF18, EMSY-DT, FDFT1, RCOR1, SRSF7, ZFAND6, CDKN1A, CLCN3, PIP5KL1, MRM3, RPL39L, LOC105369329, PRRC2A, APBA3,
PPP1R16A, ENSG00000236677, UBOX5, FAH, SLC35D1, GSK3B-DT, ARID2, SLC38A10, SMURF2, WDR4, NUDT16-DT, PPIL3, ENSG00000258101, GCHFR, RNGTT, ANKRD23, C8orf88, SELENOT, STAT1, NAPA, NGLY1, POLA1, BOD1, STAP2, ENSG00000267280,
DIAPH3, COX10, FBXO25, ZNF562, ERG28, NUP133, NFATC2, SERINC5, CCNK, ENSG00000269145, ENSG00000248587, USF1, AC010271.2, USP39, ENSG00000283580, SURF1, CD99, CYB5R5, HPCAL1, NARS2, ZNF227, ATG4B, BLMH, WARS2, ENSG00000249846,
ZNF321P, TJP1, MRPS9, ABCE1, ENSG00000197536, PTENP1, CDR2, THEM6, XTBD1, ENSG00000260219, SGMS1, KLHDC4, SLC35A5, PRMT2, ZFP30, MIR4326, AC017100.1, RECK, AC008686.1, DENND5A, AIMP2, LINC00881, ISYNA1, LIG4, ANKRD26,
COX6C, POLDIP2, LOC105372480, PACS2, MED30, CCHCR1, GRPEL2, ZNF670, COX15, COL9A3, PTPRG-AS1, AC145285.6, RNVU1-27, DHX36, MCAM, SP2, PAM, GLUD1P2, DMXL2, ST20, TLN1, TTPAL, ENSG00000228322, GALT, ENSG00000267699,
SLC38A9, PEX5, LINC03014, EPC1, USP34, INPP5K, ENSG00000196605, AL392046.1, EPOR, TRPM4, RCBTB2, AL359711.2, DCUN1D2, ARHGAP24, PMS2, LOC124907725, AL008635.1, CHD2, FNDC3A, SEC11A, HNRNPF, DENND6A, PGAP2, NKAPD1, TSPYL2,
ZNF77, RNU7-1, ZFP1, MECP2, HS3ST1, TMA16, ZNF550, VPS37A, ENSG00000282988, RASGEF1B, CAMSAP2, SNHG16, TMTC3, MRPS18A, THAP7, SMU1, TUT7, CAPN1, EIF5, TP53, AC005342.1, LINC02987, UBE3B, MSC, NICOL1,
TMEM134, CFL2, UQCC5, CNOT12, LMAN1, ETS2, ENSG00000274655, RPAIN, CD58, SEC14L1, CCDC186, MRPL35, ENSG00000251508, PNRC2, TTC31, MYL6B, ENSG00000279329, STAG3L5P, NDUFAF7, ZSCAN26, ENSG00000250432, ENSG00000267261, HYPK, NR1H3, TRAM1,
APLP1, CSTPP1, HIGD1A, TMEM218, PNKP, CTNNAL1, POLR2L, NSD2, TBCEL, GEMIN4, ITPR1-DT, RRAGC-DT, ENSG00000271938, DNAJC9-AS1, PCP2, DPM2, ATR, BSCL2, TLE6, NRSN2, RSBN1, GALNT7-DT, MAP4K5, ZCWPW1, CHFR,
ENSG00000131152, TNKS2-DT, ENSG00000111671, GPR107, TTLL4, AKAP10, DRC9, NECTIN1, GPSM3, RAB3GAP2, USP16, PCSK7, ANXA5, PARD6B, DDX19A-DT, UQCRQ, MAP1B, LRRC75A, SCAI, TM4SF19-AS1, RELL1, IZUMO4, ZFP36L2, AJUBA, PMVK,
LRPPRC, ZNF223, RAP2C, MRPL34, NUCLEOLIN, POLE4, PPIL6, ENSG00000283590, FAM161A, LINC01144, BMS1P4, CA2, ETFRF1, MICOS10-DT, ENSG00000283208, DIPK1A, AP001267.2, ITPR2, CPT1B, TSSK5P, FIGNL1, C2CD2L, SNORA50C, ENSG00000248999, CCT4,
SNX9, COL11A2, HNRNPLL, CST3, AL513165.1, FECH, POLD3, TARBP1, CLPTM1L, TIMMDC1, ENSG00000280717, IFNGR1, LSR, ENSG00000258881, SLC33A1, PDCD6, CACFD1, ENSG00000282278, SLC49A4, SLC38A6, EIF3K, LOC124904795, ZNF765, AAAS, ABHD10,
FAM76A, AL080276.2, HAP1, CNOT6, CETN3, ENSG00000246334, C19orf47, LOC101927993, PHKG1, CELF1, RBM24, AC008735.2, GATAD1, ZNF582-DT, RPL15, YTHDF1, PRKCE, AC015912.3, DHX33, ADAMTS3, CSGALNACT2-DT, HMGN4, CWC27, MTF2, EHMT1,
IKBKB-DT, SLC41A2, ENSG00000280186, PIGC, C11orf96, ANKRD40, SH3BP5L, VASP, SNW1, WSB1, PCSK6-AS1, DNAJC8, SEPTIN11, HIST1H3C, ZNF805, SMG8, GPHRA, TMF1, ZNF484, SUB1, LMO7, ATP6V1A, SLC67A1-AS, MPRIP, LEPROT,
ENSG00000265028, MSRB1, SGF29, TMED9, AGPS-DT, CCAR1, RNASET2, KLK6, ZNF215, AC006026.3, ENSG00000236816, SEC24B, ENSG00000225969, MIR5696, SLC39A6, DHRS11, PDE3B, WDR77, ZEB2, EMC1-AS1, ZC3H3, XYLB, ATP1B1, PARP8, TMED3,
ENSG00000263212, LIPE, GPAT4, WDR12, AC006450.2, NCOA6, ZNF138, PAK4, EXOSC3, PLLP, ZNF668, RABL2B, SNORA52, KDM2A, PEF1, ABHD17A, COPZ1, WDR11, RUFY2, GUCY1A2, ENSG00000279114, KTN1-AS1, HOXA11-AS, STIMATE, AL355075.4,
CTC1, LRIG2, ASF1A, CWC25, ZFP41, AC009961.1, AC098934.4, CCDC122, ENSG00000239881, CCNL2, APOLTP, AF064858.3, AC118553.1, KCNQ5, NOL6, SLC25A5-AS1, LENG8-AS1, POFUT2, ARID5A, ZDBF2, DDX39A, RARB, ENSG00000274922, PCDH19, FBXW2,
ZNF625, PYROXD2, KIF6, LYPLAL1, DPF3, FKBP5, TNFSF13, MRS2, NFATC2IP-AS1, AC104564.2, ENSG00000228791, QRICH1, AQP6, CCDC124, C3orf80, SUSD6, EXO1, SNORD27, GAB1, LCMT2, THEM4, RDM1, ADSS1, RUFY3, GARIN5A,
ENSG00000257582, MBNL3, C1QBP, S1PR2, ENSG00000260803, ENSG00000214772, PSMB6, MYO19, PRCP, CSDE1, ENSG00000179082, ZNF814, AC090912.1, RRAS2, F10-AS1, MRPL36, RPL12, PIGT, COMMD10, ASB7, SNHG11, APPL2, ZNF236, USP48, ENSG00000254670,
ABTB3, RABEP1, ENSG00000271380, ACKR5, SPATA4, NINL, PHKA2, AL360012.1, RPL13, RNF224, PITPNC1, PARP6, CISD2, ZNF133, CARMIL2, JAG2, XXYLT1, ZNHIT2, DYNLL2-DT, TWF2-DT, ATP6V0C, WDCP, LINC01126, HLX-AS1, TIMP3,
PRR7, CFAP52, KDSR, RBM5, ELOA-AS1, MINPP1, TTC19, TLL2, PRKAG2, LINC02569, REL-DT, YES1, ADAM22, AC093152.1, NRL, HIF1A, MKNK1, CEP126, ZFYVE16, BRI3P2, PARP1, ZFP36, SLC25A53, ADAMTS1, SNORA7A,
MRPS12, DUT-AS1, CTIF, CEP20, PRKRIP1, SUCLG2, RHCE, GOLT1B, ABTB1, SLC7A7, CLIP2, IDH2, GEMIN7, CARD8-AS1, TTC12, RSL24D1, MED6, PTGR2, KCTD3, TOPORS, TUBGCP6, PIK3C3, CNTNAP2, C4orf33, TNK1,
NEK9, ENSG00000255864, CPE, DMAC2, PBLD, RTL8B, TCF12, VAMP2, TRIM7, AC027290.1, ADISSP, MFSD8, CCSER1, RNVU1-4, PSMB4, AKAP13, SLC2A1, MAP3K12, TFEB, ENSG00000272259, POC1B-GALNT4, SYDE2, COX5B, ENSG00000279539, SAR1B,
UGGT1, AL590787.1, UBFD1, TLK1, NCSTN, TIMM17A, OPRM1, ENSG00000272269, FH, RAPH1, BBS7-DT, MRPS17, PLEKHJ1, HMGCS1, MLLT3, ZNF737, ENSG00000267340, CDK5R1, LINC01089, ASNSD1, ENSG00000267676, WIPF2, AHCYL1, SH3BP5, FNBP1L,
PPM1K, PRKAA1, CEP41, CLK4, RBM14-RBM4, SLC35D4, FALEC, RNA5SP74, DMXL1, AL132855.1, NDUFA13, RAVER1, RBAKDN, ENSG00000273961, CA13, IGF2BP3, SDF2, DERL1, DYNLRB1, MSRB2, RRS1, PPP1R14B, C14orf132, PCNX4, WDR48,
MNMIP1, SUN1, NBPF26, BICDL1, MIR4733, THBS4, SLC47A1, ENSG00000270069, PIP5K1A, DYRK2, TTC3, CTNND1, TAF3, C17orf75, MESP1, PMEPA1, ENSG00000276528, AP5Z1, C21orf91, NSMCE1, FBXL19-AS1, FAM13A, AC131235.3, AC022167.2, L3HYPDH,
SYNCRIP, RN7SKP11, ZNF529, SLC25A1, ENGASE, RABAC1, IGHMBP2, ZNF395, MAPK12, HEBP2, AC026471.1, KIAA0825, DDX49, SF3B4, CDV3, NDUFA6, FAM86JP, COPS5, VASN, GARNL3, RREB1, SLBP, ZDHHC6, PARS2, PFN1,
RPS3, CKAP2L, MAU2, TCF25, ZNF536, RNF138, TLNRD1, USP11, ZNF669, HOXA5, POLR3F, NQO2-AS1, SNX8, ADAMTSL4, TREX1, ATG14, TIA1, SNORD45C, ABHD11, BCL2L1, DGCR8, CRTC2, KREMEN1, SIRT7, FEM1C,
PCAT7, METTL3, AP4S1, EIF5A2, TNS3, CARD8, ENSG00000255921, LRIF1, DDX18, NSRP1, EDEM1, SOX6, ZNF121, SNORA3A, CCDC32, SORT1, PDP2, ENSG00000272921, ENO1, ENSG00000255073, SEC62, NFE2L3, SMARCAL1, MIR191, TP73,
EEF1B2, FOXN3, KIF1C, DSP, LDHA, WDPCP, LOC101928053, ZNF775, AGTPBP1, UBE2S, CLDND1, H2BC17, TNRC6C, ENSG00000263307, AC103591.3, SGSM1, TASP1, SUGT1P4-STRA6LP-CCDC180, ENSG00000271474, POLD1, JTB-DT, TGFBR3L, ENSG00000269307, BBOF1, CHST11,
ASCC2, CSTF2T, AKAP1, SNORA26, LOC101926907, ELAPOR2, TTC8, ENSG00000206828, ALKBH7, GSTM3, HDAC1, AC068724.1, PLEKHO2, REEP3, GTPBP3, DDX52, EMP3, ARFGEF2, IKBIP, ENSG00000178636, NQO2, CNBD2, ENSG00000272752, PPP2R5C, PDIK1L,
C5orf15, ZBTB16, ZNF384, AHCY, SLITRK5, SLC12A5, SMAD3, HCG18, NIPSNAP2, FAM241B, ANKRD19P, ENSG00000253695, HOXB13, RPS8, CHERP, ENSG00000235189, ST7-OT4, PTGES2, HSCB, DMTF1-AS1, EIF1AD, CHST10, TSPO, TOPBP1, KIF1A,
PTK2, MAPK1, ENSG00000272523, GGA2, EMB, PRORP, RPL9, SLC16A1, LCAT, IL1R1, LRRK2, TAB1, AC003102.1, NDUFA12, RARS2, UBAC2-AS1, KNSTRN, ZNF8-ERVK3-1, NPHS1, HEATR5A-DT, SCARNA16, CDKN1C, ENSG00000233797, SNORD88C, FAHD1,
ENSG00000255182, DMGDH, RN7SL774P, POLR1B, NRXN1, TNS2, NR4A1, STX7, ENSG00000264845, PRADC1, TNFRSF19, IFFO1, SGTA, UBE2A, ITGB2, CDS1, PUDP, METTL4, RASL11B, PPP1R3E, MCCD1, ZNF91, HDDC2, CSNK2B, CCND1,
PCM1, GABRB3, AL592494.2, ATXN1L, AC002456.1, SGMS2, NCBP2AS2, ATAD1, ENSG00000206120, PCID2, ENSG00000281010, GLIS3, ZNF12, MTBP, MGME1, LINC01134, MSH6, ERGIC2, TMCO6, MRPL13, PIP5K1C, CCNI, ATP2A2, FRAS1, TRPS1,
LMO4, ENSG00000272822, PRKCD, XRCC1, PPP1R18, PHYKPL, APEX1, EPHX1, RHPN1, CISD1, AC022613.2, MLH1, TRAF6, ENSG00000181222, SLC37A1, AQP4, SLC66A3, RPTOR, DHTKD1, TAF1, TWIST1, ZNF23, SNORD115-5, ENSG00000275666, SNAP47,
NFIL3, ENSG00000277444, SRSF8, KIAA1586, ENSG00000245281, KDM5B, ARL13B, ENSG00000269107, ALDH18A1, KLHDC3, CARNMT1, ATG12, ATXN2, SMIM7, FXR2, PDGFC, MCUB, RIN1, DSE, PALLD, TPD52L2, AC018648.1, ACAP3, WDR36, MIR31HG,
PDCD4, JMJD1C, GLB1, PON2, SLX4, ENSG00000277602, HECTD3, TRPV5, FLJ30679, AL162311.3, SCAMP2, ENSG00000249141, ALDH1B1, OARD1, ANP32E, GATC, SSH2, ADAT2, SERTAD3-AS1, LPCAT4, BCAS3, HECTD4, MRM2, MTPAP, PPP1R3B,
ZNF780B, LTC4S, XIST, CDK4, TIGD7, B3GAT3, TMT1B, CRY2, IQCB1, SFT2D3, ZEB1-AS1, CXXC1, PDCD5, DTD2, CCDC7, TMEM259, NUP50-DT, ENSG00000234872, HARS2, TMED8, MYH11, ZNF329, RPUSD2, KRABD3, ENSG00000244932,
SNX27, ENSG00000225446, ENSG00000215838, ABCD3, PRR3, RRS1-DT, CHAD, IMMP1L, TIPARP, ENSG00000224897, MED12, LIMS2, AC083843.2, PRKRA, ENSG00000259347, ZBED11, HDAC5, ENSG00000275942, EDF1, RPS10, SALL1, UBAC1, ENSG00000272502, AREL1, THOP1,
BLTP3B-DT, COA5, SKP1, MXD1, WDR5B, ZNF664, NACA, MMAB, ACADM, STXBP1, ZFP82, RUSC1, TMEM154, DEPDC5, SYT1, DDIT3, MINCR, P2RX4, KBTBD6-DT, CADM4, EZH1, PHF21B, TANGO6, PLEKHA8P1, SOD1,
MAX, EIF3J-DT, MYH9-DT, SCFD2, ZNF639, ENSG00000265257, PHLPP2, CCPG1, IMPDH1, ENSG00000260213, EPHA4, ENSG00000124593, GNPDA1, THAP3, TPR, THBS3, NSD1, FBN1-DT, RNU6-513P, FAM135A, MBD1, TARS2, SOX9-AS1, ENSG00000276496, ENSG00000225850,
MTFMT, ZNF607, CDK5RAP1, DDOST, DDX19B, NAA50P2, FIGN, WNT2B, GIHCG, FBXL3, E2F4, ACAP2, ATP5MC2, BRCA1, REXO4, FLII, OIP5, VMP1, MVP, POLQ, PIH1D1, SENP8, RPRD1B, ENSG00000267422, TUT1,
ENSG00000261002, AL136309.4, GEMIN2, ENSG00000196951, BFAR, BUB1B, PRAME, KDM5C, AC091212.1, ARMC9, ENSG00000279613, TTF2, DNASE1, TRIM25, ENSG00000260565, COL25A1-DT, CCM2L, ATF2, PPIG, PRMT5-DT, NUDT4, CAPN1-AS1, CTH, FCHSD2, HOTAIRM1,
LNPK, AC073896.5, MIR3153, LONRF1, SNX15, CYTH2, ZSWIM5, SACM1L, MTHFR, PSCA, NDUFV1, PRKD2, PMS2CL, LUC7L, NUP153, PCYT1A, EMC1, RACK1, AL035425.3, HPS3, ENSG00000115239, RPS3A, SMPD4, GPRC5A, ZNF516-DT,
SEPTIN1, SNX2, UGP2, FMNL1, VAC14, USP42, TMEM245, SNORD59A, ANGPTL6, VPS35, IL10RA, PCOLCE2, AC109449.1, ATF4, UCHL3, MIR1538, PKIB, ASAP1, EIF4E2, ENSG00000279879, VPS26B, SPIDR, RTN4IP1, FAM174C, SLC41A3,
PCBD2, RPA3, SEC22B, OAF, AHCYL2, C18orf32, ADD3, GALNT16, MRNIP-DT, RNASEH1-DT, APEH, NCBP3, ANKMY1, SYMPK, HYOU1, CHD5, PPP6R3, FAM219B, SEC31A, DHPS, DNM1L, PEMT, HHEX, IFT172, NUDT1,
SLC25A28, LOC105371046, F11R, PRMT9, INPPL1, ENY2, DENND4C, MAP3K20, RTF1, MKRN2OS, TNPO2, APTX, GDE1, UCP2, RGS10, SSBP2, TMEM263-DT, CYP20A1, MDM4, WDR43, MECOM, PFKM, NKTR, PIF1, LINC02482,
RBM17, DBNL, ENSG00000269961, FUT9, ENSG00000250316, KCNQ1OT1, TUFT1, TMEM260, TPI1P2, METTL21A, ZNF461, RBIS, TXN2, ENSG00000279584, C16orf95, UTP11, MTCP1, POLR2H, EIF1, WRNIP1, SERF2, MICU1, AC018653.1, PALS1, PARAIL,
PRICKLE2-DT, GLDC, AKT1S1, E2F3, SCML1, PCNX2, ANKRD13C, PRNP, IRF2, RABGAP1L-DT, ENSG00000273345, ENSG00000274259, TGOLN2, PFKL, NCOA4, CXXC4, ENSG00000261884, MORN1, ENSG00000270177, NLRX1, PBXIP1, NIPA1, KIF1B, ENSG00000249085, DPY30,
EN2, AHDC1, MIB1, FBXO43, NTM, PIGH, LARGE2, ETNK1, BRCC3, RPRD1A, PPARD, ARHGAP29, LOC730098, ENSG00000272734, TMA7, DLX2-DT, FASTK, ZNF70, EIF2S1, TMBIM4, GPR199P, ZNF234, SP4, SPACA6, ENSG00000252211,
GPATCH2L, RPSAP31, SLC71A1, FOXD3-AS1, FASTKD5, RARA, C1orf50, MED1, TMEFF2, AC092143.2, PI4KB, FGFR1OP2, CYBRD1, FCSK, ZNF283, NUDCD1, CIB1, RNF227, ENTREP3, PCYOX1, MXD4, BMP4, PPP6R2, ING4, MZT2B,
MORN5, CSNK1D, AL138966.2, MC1R, TTC17, MYO9A, LINC00685, AC073508.3, MIR3613, PGLS, ENSG00000264545, AC091271.1, RBM34, FAM187A, ZNF611, DNAAF4-CCPG1, TMED2, GNB4, CDCA7, ORC6, ATP6V1B2, LANCL2, DCAF17, ZSWIM1, SHLD2,
H2AC17, CIMAP1D, ENSG00000111780, ENSG00000279257, CACNA2D2, NMRK2, SWI5, ULK4, MRPL40, VCF2, TMEM30A-DT, RBFOX2, ZMIZ1-AS1, NT5C3A, H1-4, RNU1-1, GPC1-AS1, A2M-AS1, AP001437.1, BCAS2, GALNT18, MAP1S, OXR1, RPL4, VARS2,
FAM120C, UVSSA, SOX2, NOXO1, STKLD1, FZD4-DT, KCP, USP40, UBE4B, ADAMTS7, COMMD3, EIPR1, PAWRP1, TCFL5, ABLIM1, H2BC18, ENSG00000267581, ENSG00000105793, VPS51, TRNT1, GATA3, PPP1R16B, CYREN, MYO1F, GPR176,
KLF4, RNF103, SIVA1, RASSF3-AS1, CDR2-DT, MTERF3, RBM12B-DT, NMD3, IL17RC, DHCR7-DT, FOSB, LIMD2, CYB5B, DNAJC4, HIST1H3B, SLC25A12, TMEM87B, AC027449.1, SPNS3, DHRS3, TAFA2, ARMCX4, ITGB3BP, ZC3H8, P3H2,
ENSG00000261717, SLC10A3, LINC02028, MIR17HG, ZFP64, CLP1, ID2-AS1, APOBEC3D, AC074032.1, WDR5B-DT, AZI2, RAB20, CXXC5-AS1, SGSM3, NHSL1, RP9P, TTC1, TMEM242, DHX38, TMPO-AS1, BCL2L11, UBL7, SNORD43, NT5C, SNIP1,
KLHDC10, EFEMP2, NRM, CC2D1B, ENSG00000277941, IFTAP, TEX38, CLIP3, SERHL2, NUP160, DYNLL1, PSMD14-DT, PSD, ENSG00000275198, SGTB, ZKSCAN3, RBM3, PIEZO1, DNAJA1, CNOT9, LOC101927687, NUP205, RBMXL1, RGMB-AS1, KXD1,
KMT2C, AL109945.1, ABRAXAS2, KIN, RAD23B, C2orf76, KLF2-DT, FLRT3, CHORDC1, LINC00886, PPP1R3F, SAMD4B, ST6GALNAC4, ZNF784, ENSG00000273433, AHNAK, DPM3, ENSG00000250061, PTPN4, DIP2B, RPP25L, UNC13D, MAGOH-DT, ENSG00000258674, AC013565.3,
RPL31, SNRK, ZSCAN16-AS1, MYO10, RAPGEF2, CUL4A, GRAMD1A, RHBDD2, IDUA, ZRANB2, KPNB1-DT, BCAR3, TIMM8A, DNAAF3, CPT1C, VWA8, TPM3P9, DUSP28, LMX1B-DT, CASP7, ZNF721, RNF32, USP9X, MRPL30, NCAPD3,
MSANTD2, CCDC136, PRKDC, RN7SL525P, TXNRD1, TRMT112, ZDHHC18, CDK2AP2, GSTP1, PTENP1-AS, MIIP, APP, LOC101928796, OVOL3, CRNKL1, ZNF736, TMEM11-DT, DECR2, SETD1A, CSPG5, TARS3, COX8CP1, PCSK6, PPP1R37, SNHG10,
SENP6, PPDPF, AC015813.1, TTLL6, TCP11L1, LOC101927609, CRIM1-DT, LBX1-AS1, LTB4R, SLC43A2, ENSG00000253102, FOCAD, PNRC1-DT, HM13, ARSA, MRPS5, MITD1, INCENP, ZNF526, AC074050.3, UBQLN1-AS1, CLDN6, SGO2, KCTD19, FNIP2,
ID4, CPNE9, ENSG00000267321, GMNN, ASPSCR1, SELENOM, SNORA78, HNRNPD, ZNF341-AS1, RPL32, PHC3, GSEC, RSPH4A, PSMD3, NAMPT, TGDS, MORN4, HMGN2, SNHG33, DOK4, U2AF2, RPL23A, DACT1, RPS6KC1, EPRS1,
TWF2, NFATC2IP, CYSTM1, NOA1, ENSG00000246889, AC073343.2, RASD1, TGIF2-RAB5IF, NELFA, DDB1, ZC3H15, URM1, PDHA1, KCTD12, FGFR3, IL6R, ATP5F1C, RAB10, PLEC, IRF7, ENSG00000250222, TMED4, SUCLG1, SEMA6A, HIF1A-AS3,
ENSG00000216775, LYL1, PSMA5, ENSG00000226886, PRC1-AS1, ERP44, DPY19L3-DT, ARHGAP19, SLFN13, PNCK, DYNC1I2, MKI67, SIRAL2, ENC1, ACTR3, SF3A1, RAVER2, NDUFB3, ENSG00000260774, HAMP, NEO1, TMEM219, SNHG18, A3GALT2, AC083880.1,
ENSG00000283528, EFCAB6, AMFR, BORA, GBX2-AS1, TRIP10, AFG2B, OSMR, TMUB1, PA2G4, ITPA, NT5DC2, ZNF35, SLC27A4, ANKH, EPM2AIP1, IQANK1, ZNF318, COL7A1, NEK2-DT, MGAT5B, VPS11, MRPL57, WDR27, HMGCR,
NBPF3, OAZ2, PPIP5K2, WFDC3, TMEM185B, SLC38A12, DNASE2, CNTRL, UBXN1, RNF145, CFAP126, ACAA2, GSTZ1, PANO1, PIMREG, HMCES, AC010422.2, SNHG17, ENSG00000171714, TBC1D9B, ZDHHC5, RNF141, FAR1, SPPL2A, NAB2,
RBM19, SENP5, RELN, SRP54, ENSG00000196096, MCRIP2, RRP1, CLDN14-AS1, WDHD1, PXK, GDNF, APEX2, FAM168A, RPLP2, ZCCHC12, EIF3I, PHF7, ENSG00000272081, ILK, LYPD1, PSEN1, AC079305.1, COX6B1, HOXD3, CDK5,
NFXL1, UCHL1-DT, TUBG1, FAM234B, TOMM70, SLC35E4, SPIN1, SPTLC2, AC069148.1, GATD1-DT, ATF6B, PRDM16-DT, COMMD6, ZBTB38, RCHY1, COPA, TDP1, LOC124904917, MIR1-1HG, SUGT1P3, SLC18A2, MRPL1, BOD1L1, PITRM1, PTRHD1,
AC019131.1, ENSG00000258539, ENSG00000273596, GNAO1, DDX59-AS1, CYB5A, MAP2K7, RNA5SP384, CPM, MRPS10, BICD2, ITPRIPL2, AC020659.2, ATPAF2, DCAF6, PIGZ, SLC6A17, GPI, ENSG00000271853, PEX12, INO80E, SMIM2-AS1, GOLGA5, HYAL3, ENSG00000262587,
TCTN3, LZTS2, TOLLIP, FZD5, YLPM1, KRABD4, HS1BP3-IT1, SGPP1, MLYCD, PLD3, NGFR, RAC2, MAPT, HPCAL4, LINC01535, BLM, FTX, ENSG00000283196, FOXK2, CALD1, COP1, MYZAP, RC3H1, STRN4, ZNF100,
ZNF436-AS1, CHIC1, DENND2B, GHDC, LRP12, KANSL1-AS1, ENSG00000260081, TRMT2A, PIWIL4, STXBP3, SASH1, PRPF18, ENSG00000228293, PRKCQ, DNAJC27, CALU, COL6A1, FNTB, UBE2E1, BORCS8, PPP1R15A, ERICH1, KCTD10, SHLD3, IDI1,
TRIM4, ABCC10, UROS, ERMAP, LINC01852, BICD1, PRSS56, AC021016.3, TSN, PTP4A3, VKORC1, RAB35, SAMD12, METTL18, GNAI2, CTCF, MNX1-AS2, METTL6, AC012150.1, GDI2, FNTA, LOC107984643, ENSG00000233058, SVOPL, ENSG00000225938,
RNA5SP146, FAM110B, TOX-DT, GOPC, ENSG00000273654, CSNK1E, GSTCD, SRRM3, JKAMP, ATPAF1, NARF, WDR45B, CBX3, NPY, HACD2, RBKS, PTCD1, ZNF236-DT, UBE2T, MECR, RECQL4, ENSG00000283189, ZNF268, RTKN2, SSU72-AS1,
AC008572.1, SYCP2L, RNF128, WEE2-AS1, ATP1A1-AS1, PPP2R5B, NOB1, VPS37B, ATP6V1G2, TRIM37, CNOT6L, ADIRF, ALDH16A1, FAM216A, MFHAS1, EPHX2, BASP1-AS1, HIVEP3, NDUFA3, AKAP8L, METTL27, BCAS4, TRIM44, ZUP1, SNRNP48,
MYL12-AS1, CDCA5, KDM4A, NDUFA7, CAMKMT, KIF18B, GPX1, ENSG00000257921, LPXN, ATG10, LINS1, LOC105375303, CD164, ENSG00000273066, SYPL1, VDAC1, TMEM165, ENSG00000267278, POLR3E, PAXBP1-AS1, RNF215, SNX25, ZNF678, APH1B, NPHP3-ACAD11,
SAFB2, GNAI1, SLC41A1, ENSG00000279140, ENSG00000262560, RPS6, MBD4, MOCS2, ANXA4, ENSG00000274346, TTC7A, ENSG00000279075, SUPT4H1, SLC75A1, SNHG4, ENSG00000280196, HOXB-AS3, GAD1, FXR1, AAK1, RB1, PNP, SHF, FAM193A, ENSG00000271714,
STRAP, MED11, ATM, ZNF790-AS1, ALDH3A2, PAN2, RPL26L1, ENSG00000261423, SCO1, BCAN-AS2, TMEM132A, CCDC138, MPV17L2, CADPS2, LCIIAR, TMEM14A, ENSG00000170919, STK38, ENSG00000269514, TUSC2, EED, GALNS, LOC105372705, XKR4-AS1, AP3S1,
H2BC4, DLC1, TRIM23, PRKCQ-AS1, AL162231.2, SEC13, DCDC1, F2R, BCORL1, NDUFV3, AC008736.2, EIF3M, LOC101929270, TMEM115, ENSG00000257052, ENSG00000223546, SNORD93, ENSG00000265818, ZCCHC10, AC015917.2, BCOR, LINC00471, SNORA14B, HSF2BP, PPP2R1B,
ENSG00000182621, CPSF7, GLUL, RIMOC1, ERCC6L2-AS1, MFAP3, CWC22, RBSN, ENSG00000244036, UBE2H, WASL-DT, ERBB2, ALDH2, TTBK2, LENG1, LTBP3, ZNF740, ENSG00000279491, SGO1, SAFB, AC010973.2, RFC5, DUSP13B, CEP95, NANP,
ZFAS1, AL158835.2, ZKSCAN2-DT, BABAM1, SAT1-DT, NIF3L1, ZNF335, ANKRD9, ENSG00000229666, CNIH4, AL359397.1, EEF1AKMT1, TIAM2, ENSG00000243993, AL645608.1, ZCCHC17, SIL1, TFB2M, CIP2A, ETS1, LMLN, LOC105370921, EIF2AK3-DT, KDELR3, AC022784.3,
SCLY, CZIB-DT, AMZ2, ENSG00000259595, MICAL2, FAM131A, ENSG00000271040, B4GAT1, HARBI1, CORO2A, TDRP, WHAMM, THOC2, ZNF271P, ING5, ADAMTS14, CUL3, EME2, XIAP, PSRC1, PSMD12, RHPN1-AS1, ACBD4, TESK1, ALG10,
SAMD5, PHF21A, SHISA4, EEF1G, LARP4B, PDE6D, CADPS, TC2N, LINC02901, POLR2B, SNX18, SSC5D, PSMC5, AGK, NUB1, RAB3GAP1, ATP5F1D, FZD6, CTU1, MEX3A, PIH1D2, ENSG00000273537, RALY, GDAP2, GLIPR1L1,
PLEKHG2, YEATS2, NDUFA10, DSCC1, STRADA, NAPG, SZT2, ZNF146, BRCA2, FLCN, CNGA1, RAB18, UAP1, TMEM184C, ENSG00000277967, MICU3, RPL38, SLC11A2, APBB2, AC091564.2, VIM, ZNF704, MBD5, OGG1, ENSG00000261431,
SLC22A4, IRGQ, PIBF1, U2AF1L4, APPL1, ENSG00000166848, PMS2P4, EFCAB11, KRTAP5-AS1, DDX17, PIN1, ENSG00000258582, SRP14-DT, D2HGDH, OAZ3, PIK3R4, PALM2AKAP2, PRSS23, AP001062.1, KCNAB2, MYL11, PDCD6IP, SPTBN4, DLST, ZIC5,
PUS3, PPP1R35-AS1, ANTKMT, NUDT22, DNAJC3, ELOVL3, AMDHD1, TPBG, RNA5SP364, SNORD34, RFT1, AC104532.2, SOX12, AMOTL2, PORCN-DT, RAB24, SORD, MXRA8, TPP2, STAT3, ISCU, SNRNP200, SNHG25, NOG, ATG13,
CCDC9B, LIN54, HLTF-AS1, RSAD1, ERLEC1, AC027682.5, CFAP69, SYNM, SEMA3D, SLC26A10P, ALKBH5, LRRC57, INTS1, RAB39A, NEDD8-MDP1, MIR4492, AL592295.4, FGD4, WAPL, IPO13, CNP, NOAZFP, BIN1, ENSG00000259475, ECPAS,
GPHRB, PUM1, OS9, ME2, AP001178.1, ATP1A1, CISD3, COL1A1, CEP152, OSR2, TRIM9, HES5, CCDC120, ENSG00000273137, PLK3, VESTAR, NFE2L1, GLS, EMC4, RCN2, ZSCAN20, SLC29A3, CTSB, PLD2, ATG9A,
RTN4RL2, ZNF287, MLLT6, ARHGEF17, ENSG00000203709, NMRAL1, DNAJC2, SMARCA2, SUPT7L, KRI1, MBTPS1, TMEM267, ENSG00000276302, TNIP1, TICAM2, SUGT1P4-STRA6LP, AL354892.1, ACTR5, DUSP1, GPANK1, NR1H2, TGIF1, PSMB3, RABIF, ENSG00000274874,
FO704657.1, GOT1-DT, CCDC12, TMPOP2, TBC1D20, GMEB2, Z93930.2, SLC35A1, CDAN1, SKI, AC064801.1, TLE3, REXO1, AOPEP, ENSG00000237004, MIR4710, JAK3, PTCH2, PPP2R5D, NQO1-DT, LINC01431, KLHL28, IPPK, ENSG00000265313, TONSL,
GSKIP, ABHD17C, ATP8B3, WDR89, GEN1, CCT6A, GATM, NEK2, MACROH2A1, CKLF-CMTM1, NKD1, PRKCA, USHBP1, GAS5, RHOF, LYRM2, CCDC183, TMEM14B-DT, XYLT2, FKTN-AS1, DNTTIP1, ABLIM2, TCEAL8, ID1, CEP85L,
LRRD1, DHFR2, ENSG00000225173, MBIP, CUTA, SCARNA17, ABRACL, ZNF175, PXN-AS1, ZBTB4, COMMD8, NABP1, CPSF4, UBL5, JOSD1, MTREX, RIBC2, PKD2L2, AC115618.2, OXLD1, CHPT1, CLPSL2, ENSG00000273106, AL157786.1, HTR7,
DNAJC24, ENSG00000251666, CDCA2, PRRT2, RPS6KA5, ENSG00000228265, NEK10, MIB2, SNORD55, FSIP1, ANKZF1, ENSG00000256664, CPSF2, NUDT13, RNPC3, C6orf62, MLX, ZNF585A, BRK1, ENSG00000260274, ZNF627, KCNT2, EFNA4-EFNA3, MRPL54, LCA5,
SSR4P1, CRLF3, NUDT3, ENSG00000182109, NAA25, TMEM52, OVOL2, ZDHHC4, BIRC2, EI24, GPR85, M6PR, MOCS1, ATP5MF, CHCHD7, MTCH1, STYXL1, AARS2, PCNX3, AL592146.1, KIF15, C8orf76, LOC100422399, TBC1D2B, DNAJC19,
SLC15A4, ZNF180, CDC42EP4, CENPO, AC004156.1, ENSG00000261553, ZNF25-DT, ESYT2, AC002310.2, NRBP2, PRICKLE2, LRRC8A, ZNF746, ENSG00000249494, PDGFA-DT, ERGIC1, DKK1, CYB5R1, LOC101929566, TAF4, TMEM64, AP000692.2, WHRN, MAP3K21, HNRNPA2B1,
DAZAP1, MARCHF9, ARMC6, CENPN, ZNF565, ARID4A, SREK1, TASOR2, FHIP1A-DT, EPDR1, FHL3, ABCA5, VPS54, POLR3B, ZNF408, GLMN, ERFE, CMBL, ENSG00000248767, CALM3, SNF8, METTL2B, CATSPERD, NPRL3, KHK,
SF3B5, C17orf114, C9orf78, FARS2, MFN1, LOC124900193, S100A14, ELK1, RRP8, MZT2A, PIK3CA-DT, SEC16A, MOB3A, SIKE1, ANKRD7, ZNF75A, PLXNB3, ATP5MC1, ENSG00000280351, CHDH, ELP6, ENSG00000235501, ZMPSTE24, ATP6AP1, TRAPPC2,
B3GNT5, PLAG1, ZNF674, DNASE1L1, COQ4, KCTD18, PPP4C, OTX1, LBHD1, FLVCR1-DT, PTPN12, SMOC1, AC023790.2, SYNGR2, SUCLG2-DT, CXorf38, ALG11, MTX1, UQCRB-AS1, RN7SL204P, CHCHD1, ZNF3, POFUT4, RBBP7, PFDN1,
MBTD1, GVQW3, GLT8D2, PLEKHH3, PMM1, ST6GAL1, ENSG00000237130, Z69720.1, GLA, FLOT2, ELAVL1, ECE1, EPN1, CSK, TM2D2, ZFP69, ENSG00000273171, ODF2, UCKL1, MRPL32, MINDY2-DT, ZBTB3, HCFC2, DLG1, MAP3K8,
MIR6737, UBXN2A, ELK4, NDC80, IGFLR1, PPP1CA, AC026950.2, SEPTIN7-DT, PIGW, MIR483, ENSG00000259066, MAPKAPK5-AS1, ENSG00000261427, ENSG00000142539, ENSG00000223799, ENSG00000267497, GFPT1, SND1, ST6GALNAC3, PTDSS2, PGP, ZGRF1, ARHGEF9, C12orf76, YIPF6,
RPS6KL1, PIDD1, CBR4, CLASP2, TMTC2, MIR4466, TMEM214, QRSL1, LRRC8B, SPC24, YOD1, TMPPE, IL5RA, UNC45A, TRPM7, ENSG00000279446, IFT74-AS1, TTC21A, MOCS2-DT, LUZP1, SLC25A16, SERINC1, SNORA71D, AC012358.3, ENSG00000275406,
GOSR1, ZNF224, DDX47, TMX2-CTNND1, POLR3A, FBXO21, NUF2, BCKDHB, EBF1, ALDH6A1, KYAT1, ENSG00000253266, ENSG00000255992, PEX11A, CYP2T1P, DESI2, ENSG00000250938, RPS21, MIR3913-1, ENSG00000158169, DDAH2, SNORD13, TIMM44, ELAC2, MIR3190,
MRPS30-DT, SMARCD3, BBLN, MEGF8, IPO5, RPL36A-HNRNPH2, CHST7, STK17B, RPAP2, MAP4K1, DPEP1, SPIRE1, GLT8D1, ARPC1A, ZNF706, GLB1L, PHF19, CEP120, BRIX1, TMEM217, ENSG00000256028, PYM1, SRRD, FAM110A, ZFR,
TXNL4B, ETFDH, TTC4, AC073525.1, ZNF497, ENSG00000228288, ARMH1, BMP1, AC004803.1, TSC22D3, NECTIN2, C12orf57, ENSG00000258569, WAS, CPT2, TBCCD1, FRS3, DCP1A, VIPAS39, KCTD7, UBALD2, AL022157.1, HAUS3, CDH13-AS2, HSBP1L1,
TKFC, C1D, TMEM198B, C2orf15, SMARCAD1, CILK1, ARMH3, ZNF66, USE1, SNORD1C, IPO7, CIDEB, ITGAV, OMA1, RAB21, PEX1, ADAR, MIR99AHG, AP1S2, HNRNPDL, AF111169.1, TSTD2, ENSG00000270804, SNRNP40, DPH7,
TRADD, ARCN1, Z99572.1, ENSG00000259826, GPR137, AC110769.2, RAP2B, AGGF1, SETD6, CENPBD1P, STMN1, TNPO3, MACIR, CHRAC1, OTUB1, BHLHE40, SLC16A9, GCFC2, CSKMT, SIPA1L3, CD81, AP006621.1, SLC43A1, CDADC1, ENSG00000226819,
CA11, TSKU-AS1, METAP1, ITFG2, NELFE, WDR35-DT, ENPP3, MUC1, RNVU1-15, TSKU, GGPS1, SNORD32A, CKS1B, RNF10, PARD3B, CDC37, VPS13C, SF3B2, C2CD3, H2BC26, EFNA3, CTTNBP2NL, RNF19A, SRRM5, PITX1,
ARL3, CDIN1, ZNF250, RRN3, PRANCR, TIGD3, TFDP2, ANP32A, PPP3CC, RBM6, TM9SF4, SLC2A8, STRA6, TRUB1, EML3, TMEM63C, ENSG00000250622, PREPL, SHC2, HMMR, DLL4, TMEM144, ENSG00000253549, PPFIA4, SCAF4,
ENSG00000224032, CACUL1, AL139246.5, YTHDC2, JARID2, WARS2-AS1, ABCD1, CCDC175, ZNF646, ZNF333, ENSG00000228348, KCTD20, TMEM74B, TMOD3, TNFRSF21, ENSG00000255508, ENSG00000255136, PAICS, POU2F2, OAZ1, TSNAX-DT, PGGT1B, EHBP1-AS1, FNBP1, ERCC6,
MET, SCML2, AC026191.1, CALM2, VPS13A, RPL34-DT, HTRA3, GNL3, SNRPB2, ATXN7L2, RCOR3, SFT2D2, CSRP1-AS1, SNRPF-DT, AP001107.3, NMT2, PKMYT1, ZBTB24, CBX7, SYAP1, ENSG00000261514, C19orf44, ENSG00000261220, CENPP, MCF2L2P1,
DCP1B, SERAC1, HINT1, RHNO1, TK2, PLGRKT, NR1D2, MAPK10, UBR1, DNAJA3, ENSG00000198211, SBF2, PRKAA2, SCYL3, ZSCAN22, FRS2, GK5, CUL5, NASP, DBF4B, ENSG00000188223, DLX1, CORO6, PIGN, PQBP1,
RPS19, AKAP3, SMG9, AL353771.1, STAG3L4, MAP3K9-DT, DCAF15, ZBTB14, TEX30, FAM171B, FOXL1, B3GALT6, TIMM29, GPATCH3, FAM91A1, LRP1, EIF2A, HMG20B, RPL36A, TACC2, HOXB9, Z97653.1, PDIA3, NPHP1, CXCL2,
LASP1, UIMC1, WRN, RCN1, LSM5, LINC02043, ENSG00000238139, CZIB, AC135048.3, AHNAK2, BANP, SHOC2, AC084035.1, TBC1D30, USP47, MON1A, NUFIP2, DDX39B, MIR924HG, DNAJC11, TIGAR, EIF2B1, ITFG2-AS1, RPL6, SLC25A48,
ENSG00000186184, ENSG00000267147, ENSG00000264920, HSD17B8, KIAA0319L, SNHG3, CENATAC, RC3H2, FAM222B, NEDD4, FMNL2, ASB8, JRK, CRPPA, ATRX, ATXN7L3, IL4I1, AL157400.5, ARHGAP12, SPMIP5, BSN, CCDC62, ZNF778-DT, RBM15, PARLP1,
HMGXB3, HIBADH, RNMT, ENSG00000213160, COA4, ENSG00000224157, STXBP2, PYCR2, IVNS1ABP, PJA1, ENSG00000112541, SNHG32, SBNO2, ALG5, MGAT2, ZNF367, ENSG00000223734, ENSG00000256407, AC016831.5, ENSG00000226200, SDHD, VAMP4, VRTN, DENR, ILF3,
GALP, GUSB, RNF130, LAMP2, NRBP1, RNF146, HLTF, TGFBRAP1, EIF4G2, ICAM4, MIR1226, FASTKD3, AGER, RASIP1, SS18, TAF1D, POLR1H, CDC27, UBE4A, CRELD1, LRRC61, SLC60A2-DT, ENSG00000168852, KIF7, PSMA3-AS1,
ABHD17B, ELMO3, RPS24, UBE2V1, MIR181A2HG, KDM1A, BNIP3, KDM8, RRP1B, NLN, KIF23, CRHR1, BIRC5, ENSG00000225727, TRIM3, FAM43A, DBT, AC092295.1, PALS2, PMS2P3, RNU6ATAC, LIPT1, ZNF337-AS1, CDK9, PIM3,
KIT, ZNF239, AURKAIP1, EIF4E3, SH2D6, CYB561D1, AL049840.3, MRPS14, ECI1, ENSG00000281311, MIA3, FOSL2, AC005789.1, ENSG00000279601, STUB1-DT, DAB1, MAPRE2, BSDC1, PEX10, L2HGDH, TMEM35B, MORF4L1, AC009570.1, MED10, KNL1,
RBM15-AS1, ENSG00000280193, TGIF2
